Organism: Homo sapiens
Source: Harmonizome dataset Pathway Commons Protein-Protein Interactions
Set type: interacting protein
Association: protein-protein associations from low-throughput or high-throughput protein-protein interaction data
Measurement: association by data aggregation

Genes (38):
- BAMBI (BMP and activin membrane bound inhibitor)
- SMAD5 (SMAD family member 5)
- NRAS (NRAS proto-oncogene, GTPase)
- SMAD3 (SMAD family member 3)
- HRAS (HRas proto-oncogene, GTPase)
- MAP3K7 (mitogen-activated protein kinase kinase kinase 7)
- ACVR2A (activin A receptor type 2A)
- BMPR1A (bone morphogenetic protein receptor type 1A)
- SMAD2 (SMAD family member 2)
- TAB2 (TGF-beta activated kinase 1 (MAP3K7) binding protein 2)
- BMPER (BMP binding endothelial regulator)
- MGP (matrix Gla protein)
- NOG (noggin)
- ASCL1 (achaete-scute family bHLH transcription factor 1)
- ACTR2 (actin related protein 2)
- GREM1 (gremlin 1, DAN family BMP antagonist)
- MAP3K7CL (MAP3K7 C-terminal like)
- SMAD9 (SMAD family member 9)
- FKBP1A (FKBP prolyl isomerase 1A)
- TAB1 (TGF-beta activated kinase 1 (MAP3K7) binding protein 1)
- ACVR1 (activin A receptor type 1)
- CHRD (chordin)
- ACVR2B (activin A receptor type 2B)
- SMAD1 (SMAD family member 1)
- CHRDL2 (chordin like 2)
- TGFB2 (transforming growth factor beta 2)
- DIP2A (DIP2 acetate--CoA ligase A)
- BMPR2 (bone morphogenetic protein receptor type 2)
- BMPR1B (bone morphogenetic protein receptor type 1B)
- COL2A1 (collagen type II alpha 1 chain)
- FSTL1 (follistatin like 1)
- WFIKKN1 (WAP, follistatin/kazal, immunoglobulin, kunitz and netrin domain containing 1)
- SOSTDC1 (sclerostin domain containing 1)
- RRAS (RAS related)
- WFIKKN2 (WAP, follistatin/kazal, immunoglobulin, kunitz and netrin domain containing 2)
- ENG (endoglin)
- TGFB1 (transforming growth factor beta 1)
- GREM2 (gremlin 2, DAN family BMP antagonist)

Gene set: BMP2
bone morphogenetic protein 2. The protein encoded by this gene belongs to the transforming growth factor-beta (TGFB) superfamily. The encoded protein acts as a disulfide-linked homodimer and induces bone and cartilage formation. [provided by RefSeq, Jul 2008] (NCBI Entrez Gene Database, 650)
Link: http://www.ncbi.nlm.nih.gov/gene/650
